Organism: Candida albicans SC5314
Source: Gene Ontology annotations
Aspect: molecular function
Evidence codes: IBA biological aspect of ancestor; IGI genetic interaction

Genes annotated directly (1):
- VRG4: enables, IGI with SGD:S000003193 PMID:11741841; IBA

GO term: GDP-mannose transmembrane transporter activity
Enables the transfer of a GDP-mannose from one side of a membrane to the other. GDP-mannose is a substance composed of mannose in glycosidic linkage with guanosine diphosphate.
Identifier: GO:0005458
Parent terms: is a purine nucleotide-sugar transmembrane transporter activity
